amnioserosa anlage
Drosophila melanogaster, Alliance of Genome Resources curated wild-type expression

Anlage of the amnioserosa in the gastrula embryo that will give rise to the amnioserosa primordium.

Identifier: FBbt:00017017
Synonyms: A amnioser P3
Parent terms: is a developing embryonic structure; is a anlage; part of gastrula embryo

Genes expressed here (59):
- Ance (Angiotensin converting enzyme): (embryonic stage 8, RNA in situ); (embryonic stage 7, RNA in situ); 5 more
- boi (brother of ihog): (embryonic stage 7, RNA in situ); (embryonic stage 8, RNA in situ)
- bun (bunched): (embryonic stage 7, RNA in situ); (embryonic stage 8, RNA in situ)
- C15 (C15): (embryonic stage 8, RNA in situ); (embryonic stage 7, RNA in situ)
- Calr (Calreticulin): (embryonic stage 7, RNA in situ); (embryonic stage 8, RNA in situ)
- CG10479 (uncharacterized protein): (embryonic stage 7, RNA in situ) PMID:27397649; (embryonic stage 7, RNA in situ); 3 more
- CG12420 (uncharacterized protein): (embryonic stage 6, RNA in situ) PMID:27397649; (embryonic stage 7, RNA in situ) PMID:27397649; 3 more
- CG13653 (uncharacterized protein): (embryonic stage 8, RNA in situ); (embryonic stage 8, RNA in situ) PMID:27397649; 4 more
- CG14427 (uncharacterized protein): (embryonic stage 7, RNA in situ); (embryonic stage 8, RNA in situ)
- CG17224 (uncharacterized protein): (embryonic stage 8, RNA in situ); (embryonic stage 7, RNA in situ)
- CG45263 (uncharacterized protein): (embryonic stage 7, RNA in situ); (embryonic stage 7, RNA in situ) PMID:27397649; 3 more
- dap (dacapo): (embryonic stage 8, RNA in situ); (embryonic stage 7, RNA in situ)
- Doc1 (Dorsocross1): (embryonic stage 8, RNA in situ); (embryonic stage 7, RNA in situ)
- Doc2 (Dorsocross2): (embryonic stage 7, RNA in situ); (embryonic stage 8, RNA in situ)
- Doc3 (Dorsocross3): (embryonic stage 7, RNA in situ); (embryonic stage 8, RNA in situ)
- dpr1 (defective proboscis extension response 1): (embryonic stage 7, RNA in situ); (embryonic stage 8, RNA in situ)
- Dtg (Dpp target gene): (embryonic stage 6, RNA in situ) PMID:27397649; (embryonic stage 5, RNA in situ) PMID:27397649; 1 more
- E(spl)m5-HLH (Enhancer of split m5, helix-loop-helix): (embryonic stage 8, RNA in situ) PMID:10370119; (embryonic stage 8, RNA in situ); 3 more
- E(spl)m7-HLH (Enhancer of split m7, helix-loop-helix): (embryonic stage 8, RNA in situ) PMID:10370119; (embryonic stage 7, RNA in situ) PMID:10370119; 1 more
- E(spl)m8-HLH (Enhancer of split m8, helix-loop-helix): (embryonic stage 7, RNA in situ) PMID:10370119; (embryonic stage 6, RNA in situ) PMID:10370119; 1 more
- egr (eiger): (embryonic stage 6, RNA in situ) PMID:12894227; (embryonic stage 7, RNA in situ); 3 more
- emc (extra macrochaetae): (embryonic stage 8, RNA in situ); (embryonic stage 7, RNA in situ)
- fj (four-jointed): (embryonic stage 8, RNA in situ); (embryonic stage 7, RNA in situ)
- Gbs-70E (Glycogen binding subunit 70E): (embryonic stage 7, RNA in situ); (embryonic stage 8, RNA in situ)
- geko (geko): (embryonic stage 7, RNA in situ); (embryonic stage 8, RNA in situ)
- Glut4EF (Glucose transporter 4 enhancer factor): (embryonic stage 8, RNA in situ); (embryonic stage 7, RNA in situ)
- GstD8 (Glutathione S transferase D8): (embryonic stage 7, RNA in situ); (embryonic stage 8, RNA in situ)
- hbn (homeobrain): (embryonic stage 7, RNA in situ); (embryonic stage 8, RNA in situ)
- Ip6k (Inositol hexakisphosphate kinase): (embryonic stage 8, RNA in situ); (embryonic stage 7, RNA in situ)
- Jupiter (jupiter): (embryonic stage 7, RNA in situ); (embryonic stage 8, RNA in situ)
- kay (kayak): (embryonic stage 4, RNA in situ) PMID:12701108; (embryonic stage 6, RNA in situ) PMID:12701108; 2 more
- lov (jim lovell): (embryonic stage 8, RNA in situ); (embryonic stage 7, RNA in situ)
- Lrt (Leucine-rich tendon-specific protein): (embryonic stage 8, RNA in situ); (embryonic stage 7, RNA in situ)
- MFS14 (Major Facilitator Superfamily Transporter 14): (embryonic stage 7, RNA in situ); (embryonic stage 8, RNA in situ)
- mgl (Megalin): (embryonic stage 7, RNA in situ); (embryonic stage 8, RNA in situ)
- Mhcl (Myosin heavy chain-like): (embryonic stage 8, RNA in situ); (embryonic stage 7, RNA in situ)
- net (net): (embryonic stage 8, RNA in situ); (embryonic stage 7, RNA in situ)
- p130CAS (p130CAS): (embryonic stage 8, RNA in situ); (embryonic stage 7, RNA in situ)
- peb (pebbled): (embryonic stage 7, RNA in situ); (embryonic stage 8, RNA in situ)
- phu (phurba tashi): (embryonic stage 5, RNA in situ) PMID:27397649; (embryonic stage 7, RNA in situ) PMID:27397649; 1 more
- pnr (pannier): (embryonic stage 8, RNA in situ); (embryonic stage 7, RNA in situ)
- prage (prage): (embryonic stage 7, RNA in situ); (embryonic stage 8, RNA in situ)
- rpr (reaper): (embryonic stage 7, RNA in situ); (embryonic stage 8, RNA in situ)
- rst (roughest): (embryonic stage 8, RNA in situ); (embryonic stage 6, RNA in situ) PMID:11684659; 3 more
- Sarm (Sterile alpha and Armadillo motif): (embryonic stage 7, RNA in situ) PMID:27397649; (embryonic stage 7, RNA in situ); 3 more
- Sema5c (Semaphorin 5c): (embryonic stage 8, RNA in situ); (embryonic stage 7, RNA in situ)
- sog (short gastrulation): (embryonic stage 6, RNA in situ) PMID:10201373
- srp (serpent): (embryonic stage 7, RNA in situ); (embryonic stage 8, RNA in situ)
- tipE (temperature-induced paralytic E): (embryonic stage 8, RNA in situ); (embryonic stage 7, RNA in situ)
- toc (toucan): (embryonic stage 7, RNA in situ); (embryonic stage 8, RNA in situ)
- tok (tolkin): (embryonic stage 8, RNA in situ); (embryonic stage 7, RNA in situ)
- topi (matotopetli): (embryonic stage 8, RNA in situ); (embryonic stage 7, RNA in situ)
- TP53INP (Tumor protein p53 inducible nuclear protein): (embryonic stage 7, RNA in situ); (embryonic stage 8, RNA in situ)
- tsh (teashirt): (embryonic stage 7, RNA in situ); (embryonic stage 8, RNA in situ)
- tup (tailup): (embryonic stage 8, RNA in situ); (embryonic stage 6, RNA in situ) PMID:15341741; 1 more
- ush (u-shaped): (embryonic stage 6, RNA in situ) PMID:10861002; (embryonic stage 7, RNA in situ) PMID:10861002; 3 more
- Z600 (Z600): (embryonic stage 7, RNA in situ); (embryonic stage 8, RNA in situ)
- zen (zerknullt): (embryonic stage 7, RNA in situ); (embryonic stage 8, RNA in situ)
- zen2 (zerknullt-related): (embryonic stage 8, RNA in situ); (embryonic stage 7, RNA in situ)
